Gene set: transcription corepressor activity
Species: Homo sapiens
Database: Harmonizome dataset GO Molecular Function Annotations
Description: Interacting selectively and non-covalently with a repressing transcription factor and also with the basal transcription machinery in order to stop, prevent, or reduce the frequency, rate or extent of transcription. Cofactors generally do not bind the template nucleic acid, but rather mediate protein-protein interactions between repressive transcription factors and the basal transcription machinery. (Gene Ontology, GO_0003714)
Link: http://amigo.geneontology.org/amigo/term/GO:0003714
Set type: molecular function
Association: gene-molecular function associations from curated gene annotations
Measurement: association by literature curation

Genes (208):
AEBP1 AEBP2 AJUBA ALX1 ANKRD1 APEX1 ARHGAP35 ASXL1 ATF3 ATF5 ATF7IP ATN1 BASP1 BATF3 BCL11A BCOR BEND6 BHLHE40 BHLHE41 BRD7 C1D C1QBP CASP8AP2 CBFA2T2 CBFA2T3
CBX4 CCND1 CDX2 CDYL CIRSR CITED2 COPS2 CREG1 CRYM CTBP1 CTBP2 CTCF DAXX DDIT3 DDX54 DMAP1 DNMT3B DR1 DRAP1 E2F6 E2F7 E2F8 E4F1 EID1 ELANE
ELK3 ENO1 ERF FEV FOXP3 GMNN GPS2 HAND1 HDAC1 HDAC3 HDAC4 HDAC5 HDAC7 HDAC9 HDGF HEYL HIPK2 HIRA HOMEZ HOXC6 HR HSBP1 HSF4 ID3 ID4
JAZF1 JUNB KCNIP3 KCTD1 KDM5B KLF12 KMT5A LDB1 LHX1 LHX9 LIMD1 LMCD1 LOXL2 MAP3K10 MBD1 MECP2 MEIS2 MNT MSC MTA1 MXD1 MXD4 MXI1 MYBBP1A N4BP2L2
NAB2 NANOG NCOR1 NCOR2 NEUROD2 NFIL3 NOC2L NPAT NR0B1 NR0B2 NR1D1 NR1H4 NR2F2 NRIP1 NSD1 OLIG3 PAWR PBXIP1 PEX14 PFDN5 PHF12 PIAS1 PLRG1 POU1F1 PPP1R13L
PRDM8 PRMT5 PROX1 PSMC3 RARA RBBP8 RBFOX2 RCOR2 RELB RLIM RUNX1T1 RYBP SAP18 SAP30 SCAI SF1 SFMBT1 SIAH2 SIN3A SIN3B SIRT1 SKI SKOR1 SKOR2 SMARCA4
SMYD1 SNW1 SOX3 SP100 SPEN SRSF2 SSX1 SUFU TAF9B TBL1X TBL1XR1 TBL1Y TBX15 TBX18 TCERG1 TCP10L TDP2 TFAP2A TFAP2B TFCP2L1 TFEC TGIF1 THRB TLE1 TLE2
TLE4 TLE5 TOB1 TONSL TRIB3 TRIM22 TRIM28 TSG101 UBP1 URI1 UXT WNT4 WTIP WWTR1 YAF2 YAP1 YBX3 YWHAB YY1 ZBTB32 ZEB1 ZFPM2 ZHX1 ZHX2 ZHX3
ZMYND11 ZMYND8 ZNF136 ZNF274 ZNF281 ZNF366 ZNF593 ZNF85
